Organism: Homo sapiens
Source: Harmonizome dataset GO Molecular Function Annotations 2023
Set type: molecular function
Association: gene-molecular function associations from curated gene annotations
Measurement: association by literature curation

Genes (10):
- ASMTL (acetylserotonin O-methyltransferase like)
- DCTPP1 (dCTP pyrophosphatase 1)
- DHX9 (DExH-box helicase 9)
- DUT (deoxyuridine triphosphatase)
- ENPP1 (ectonucleotide pyrophosphatase/phosphodiesterase 1)
- ENPP3 (ectonucleotide pyrophosphatase/phosphodiesterase 3)
- ITPA (inosine triphosphatase)
- NUDT1 (nudix hydrolase 1)
- NUDT15 (nudix hydrolase 15)
- NUDT16 (nudix hydrolase 16)

Gene set: nucleoside triphosphate diphosphatase activity
Catalysis of the reaction: H2O + a nucleoside triphosphate = diphosphate + a nucleotide. (Gene Ontology, GO_0047429)
Link: http://amigo.geneontology.org/amigo/term/GO:0047429
